# glutamine-tRNA ligase activity

Organism: Mus musculus
Source: Gene Ontology annotations
Aspect: molecular function
Evidence codes: IBA biological aspect of ancestor; IEA electronic annotation; ISO sequence orthology; ISS sequence or structural similarity

Catalysis of the reaction: ATP + L-glutamine + tRNA(Gln) = AMP + diphosphate + L-glutaminyl-tRNA(Gln).

Genes annotated directly (2):
- Qars1 (glutaminyl-tRNA synthetase 1): enables, IEA; ISO; ISS; IBA
- Lars1 (leucyl-tRNA synthetase 1): enables, IEA; ISO

Identifier: GO:0004819
Synonyms: glutaminyl-tRNA synthetase activity
Parent terms: is a aminoacyl-tRNA ligase activity
